# positive regulation of type II interferon-mediated signaling pathway

Organism: Canis lupus familiaris
Source: Gene Ontology annotations
Aspect: biological process
Evidence codes: IBA biological aspect of ancestor; IEA electronic annotation

Any process that increases the rate, frequency or extent of an interferon-gamma-mediated signaling pathway.

Genes annotated directly (3):
- NLRC5 (NLR family CARD domain containing 5): involved in, IBA; IEA
- PARP9 (poly(ADP-ribose) polymerase family member 9): involved in, IEA
- TXK (TXK tyrosine kinase): involved in, IEA

Identifier: GO:0060335
Synonyms: positive regulation of immune interferon-mediated signaling pathway; positive regulation of interferon-gamma-mediated signalling pathway
Parent terms: is a positive regulation of cytokine-mediated signaling pathway; is a positive regulation of response to type II interferon; is a regulation of type II interferon-mediated signaling pathway
Regulates: positively regulates type II interferon-mediated signaling pathway
